# metachromatic leukodystrophy

Organism: Rattus norvegicus
Source: Rat Genome Database disease ontology annotations
Evidence codes: ISO sequence orthology; ISS sequence or structural similarity

A sphingolipidosis characterized by the accumulation of sulfatides in cells, especially the myelin producing cells of the nervous system.

Genes annotated directly (8):
- Arsa (arylsulfatase A): ISO from CTD; ISO from OMIM; ISO from ClinVar PMID:10212197; 4 more
- G6pd (glucose-6-phosphate dehydrogenase): ISO from ClinVar PMID:10502785
- Gfap (glial fibrillary acidic protein): ISO from ClinVar PMID:25741868
- Hcfc1 (host cell factor C1): ISO from ClinVar PMID:25741868
- Mal (mal, T-cell differentiation protein): ISO PMID:15193296
- Psap (prosaposin): ISO from ClinVar PMID:10196694; ISS from MouseDO
- Pycr2 (pyrroline-5-carboxylate reductase 2): ISO from ClinVar PMID:25741868
- Yars1 (tyrosyl-tRNA synthetase 1): ISO from ClinVar PMID:25741868

Further genes annotated to more specific terms (1):
Cdh23

Identifier: DOID:10581
Synonyms: ARSA deficiency; arylsulfatase A deficiency; Arylsulfatase A Deficiency Disease; Cerebral sclerosis, Diffuse, Metachromatic Form; cerebroside sulfatase deficiency; Cerebroside Sulphatase Deficiency Disease
Parent terms: is a sphingolipidosis; is a Sulfatidosis; is a Hereditary Central Nervous System Demyelinating Diseases
Child terms with annotated genes: combined saposin deficiency (2); Metachromatic Leukodystrophy due to Saposin B Deficiency (1)
